Transcription factor: PDX1 (pancreatic and duodenal homeobox 1)
Organism: Homo sapiens
Source: TFLink, small- and large-scale evidence (part 2 of 2)

Targets, continued:
MRPS9, MRRF, MRTFB, MRTO4, MS4A8, MSANTD2, MSANTD3, MSANTD4, MSC, MSH2, MSH3, MSH5, MSH6, MSL2, MSR1, MSRB1, MSRB3, MSS51, MST1, MSTO1, MSX2, MT1F, MTA2, MTAP, MTARC2,
MTCH2, MTERF2, MTERF3, MTERF4, MTF1, MTF2, MTFR1, MTG1, MTHFD1L, MTHFD2, MTHFD2L, MTIF2, MTIF3, MTMR10, MTMR11, MTMR14, MTMR3, MTMR4, MTMR7, MTMR9, MTNAP1, MTO1, MTOR, MTR, MTRES1,
MTRF1, MTRF1L, MTRFR, MTRR, MTSS1, MTSS2, MTTP, MTUS1, MTUS2, MTX1, MUC1, MUC13, MUC15, MUC6, MUL1, MUS81, MUTYH, MVB12A, MVB12B, MVK, MX2, MXD1, MXD4, MXI1, MYADM,
MYB, MYBL1, MYBPC1, MYBPHL, MYC, MYCBP, MYH9, MYL12A, MYL12B, MYL6, MYL6B, MYLIP, MYLK3, MYNN, MYO10, MYO15A, MYO15B, MYO18A, MYO19, MYO1A, MYO1B, MYO1C, MYO1D, MYO6, MYO7A,
MYOC, MYOCOS, MYOM1, MYOM2, MYOM3, MYOZ3, MYRF, MYRFL, MYSM1, MZT2A, MZT2B, N4BP1, N4BP2L1, N4BP2L2, NAA16, NAA25, NAA35, NAA38, NAA40, NAA50, NAA60, NAAA, NAALADL2, NAB2, NABP2,
NACA, NACAD, NACC1, NADK, NADK2, NADSYN1, NAF1, NAGPA, NANP, NANS, NAP1L1, NAP1L3, NAPA, NAPEPLD, NARS2, NASP, NAT1, NAT10, NAV1, NAV3, NAXD, NBAS, NBEA, NBEAL2, NBL1,
NBPF1, NBR1, NCALD, NCAM1, NCAPD2, NCAPD3, NCBP2, NCBP2AS2, NCCRP1, NCDN, NCEH1, NCK2, NCKAP5, NCKAP5L, NCOA1, NCOA2, NCOA3, NCOA4, NCOA5, NCOA7, NCOR1, NCOR2, NCSTN, NDE1, NDEL1,
NDP, NDRG1, NDRG2, NDST2, NDST4, NDUFA12, NDUFA3, NDUFA5, NDUFA6, NDUFA7, NDUFA9, NDUFAF1, NDUFAF3, NDUFAF4, NDUFAF7, NDUFAF8, NDUFB11, NDUFB2, NDUFB3, NDUFB4, NDUFB7, NDUFB8, NDUFC1, NDUFC2, NDUFC2-KCTD14,
NDUFS5, NDUFS7, NDUFS8, NDUFV1, NDUFV3, NEBL, NECAP1, NECAP2, NEDD1, NEDD4, NEDD4L, NEDD9, NEFL, NEGR1, NEK11, NEK2, NEK4, NEK7, NELFE, NEMP1, NEMP2, NET1, NEU1, NEU3, NEURL1,
NEURL2, NEUROD4, NEUROG1, NEUROG2, NF1, NFAT5, NFATC2IP, NFATC4, NFE2L1, NFE2L2, NFIB, NFIC, NFIL3, NFIX, NFKB2, NFKBIB, NFKBIL1, NFKBIZ, NFU1, NFX1, NFYA, NFYB, NFYC, NGLY1, NHERF1,
NHLRC2, NHLRC3, NHLRC4, NHP2, NHS, NHSL1, NHSL3, NIBAN1, NID2, NIF3L1, NIM1K, NINJ1, NINL, NIP7, NIPAL1, NIPAL3, NIPSNAP2, NIPSNAP3A, NISCH, NKAIN3, NKAPD1, NKIRAS2, NKX2-2, NKX3-2, NLGN1,
NLGN2, NLGN4X, NLK, NLRC5, NLRP1, NLRP14, NLRX1, NMBR, NME1, NME2, NME4, NME5, NME6, NME7, NMNAT1, NMNAT2, NMRK1, NMRK2, NMT2, NNMT, NOBOX, NOC3L, NOC4L, NOCT, NOL11,
NOL12, NOL3, NOL4, NOL4L, NOL6, NOLC1, NONO, NOP58, NOP9, NOPCHAP1, NOS3, NOTCH1, NOTCH3, NOVA1, NOX3, NOX4, NOXA1, NOXO1, NPAS1, NPAS2, NPAS3, NPAT, NPC1, NPC2, NPDC1,
NPFF, NPHP1, NPHP4, NPL, NPM2, NPM3, NPR1, NPR2, NPRL2, NPW, NPY1R, NPY2R, NQO1, NQO2, NR0B2, NR1D2, NR1H2, NR1H3, NR2C1, NR2C2, NR2E1, NR2F1, NR2F2, NR2F6, NR3C2,
NR4A1, NR4A2, NR4A3, NR5A2, NRARP, NRAS, NRBF2, NRBP1, NRDC, NREP, NRG2, NRK, NRP1, NRP2, NRXN1, NRXN3, NSD1, NSD2, NSDHL, NSF, NSFL1C, NSL1, NSMCE3, NSUN3, NSUN6,
NT5C2, NT5DC3, NTM, NTMT1, NTNG1, NTNG2, NTS, NUB1, NUBP2, NUCKS1, NUDC, NUDCD1, NUDCD3, NUDT13, NUDT16, NUDT17, NUDT2, NUDT21, NUDT4, NUDT4B, NUDT5, NUDT6, NUDT7, NUDT8, NUF2,
NUFIP1, NUFIP2, NUMA1, NUMB, NUP133, NUP153, NUP37, NUP42, NUP58, NUP62, NUP88, NUP93, NUP98, NUS1, NUSAP1, NVL, NXF1, NXN, NXPH1, NXPH3, NXPH4, NYAP1, NYAP2, OAF, OARD1,
OAS1, OAS3, OAT, OAZ2, OCC1, OCEL1, ODAD3, ODR4, OGA, OGDH, OGDHL, OGFOD1, OGFOD2, OGFOD3, OGFRL1, OGG1, OGT, OIP5, OIT3, OLA1, OLFM1, OLFM3, OLFML3, OLIG1, OMA1,
ONECUT1, ONECUT2, OPA1, OPRM1, OPTN, OR1C1, OR51D1, OR52K1, OR5AS1, OR7A5, ORAI1, ORC1, ORC3, ORMDL2, ORMDL3, OS9, OSBP, OSBPL10, OSBPL11, OSBPL8, OSBPL9, OSCAR, OSCP1, OSER1, OSGEP,
OSGEPL1, OSGIN1, OSR1, OSR2, OSTF1, OTOGL, OTOP3, OTUB1, OTUB2, OTUD3, OTUD4, OTUD5, OTUD7B, OTULIN, OTX1, OTX2, OVCA2, OVGP1, OVOL1, OVOL2, OXR1, OXSR1, P2RX2, P2RX6, P3H1,
P3H2, P3H3, P3R3URF, P3R3URF-PIK3R3, P4HA1, PA2G4, PAAF1, PAAT, PABPC1, PABPC1L, PABPC4L, PABPN1, PACC1, PACSIN2, PACSIN3, PAF1, PAFAH1B2, PAFAH2, PAICS, PAIP1, PAIP2, PAK1, PAK4, PALB2, PALLD,
PAM, PAMR1, PAN2, PAN3, PANK1, PANK4, PANO1, PANX2, PAPOLA, PAPOLG, PAPPA, PAQR8, PAQR9, PARD3, PARD3B, PARD6B, PARK7, PARN, PARP1, PARP11, PARP12, PARP16, PARPBP, PARS2, PARVA,
PARVB, PASK, PATJ, PATL1, PATL2, PAWR, PAX2, PAX6, PAX9, PAXBP1, PAXIP1, PBLD, PBRM1, PBX1, PBX3, PBX4, PBXIP1, PC, PCBP2, PCBP3, PCCB, PCDH15, PCDH19, PCDH7, PCDH9,
PCDHGC3, PCDHGC4, PCF11, PCGF1, PCGF5, PCGF6, PCID2, PCIF1, PCK2, PCLAF, PCM1, PCMTD2, PCNA, PCNT, PCNX2, PCNX3, PCNX4, PCP4, PCSK1, PCSK2, PCSK4, PCSK5, PCSK9, PCYOX1L, PDAP1,
PDCD10, PDCD11, PDCD2L, PDCD4, PDCD6, PDCD6IP, PDCD7, PDCL, PDE10A, PDE11A, PDE1B, PDE3A, PDE4C, PDE4D, PDE6C, PDE6D, PDE8A, PDE9A, PDGFA, PDGFD, PDGFRA, PDHB, PDIA3, PDIA6, PDIK1L,
PDK2, PDLIM1, PDLIM4, PDP1, PDS5A, PDS5B, PDSS2, PDX1, PDXK, PDZD2, PDZK1, PDZK1IP1, PDZRN3, PEAK1, PEF1, PEMT, PEPD, PER1, PER2, PERP, PES1, PET100, PEX1, PEX11B, PEX19,
PEX3, PEX5, PEX5L, PFDN4, PFDN5, PFKFB2, PFKFB4, PFKP, PFN2, PGAM5, PGAP1, PGAP2, PGAP4, PGBD2, PGBD3, PGD, PGM2L1, PGM3, PHACTR2, PHACTR3, PHAX, PHB1, PHB2, PHC1, PHC3,
PHF1, PHF10, PHF12, PHF14, PHF19, PHF21A, PHF7, PHF8, PHKA2, PHKB, PHKG2, PHLDA1, PHLDA3, PHLDB2, PHLPP1, PHLPP2, PHTF1, PHYH, PHYKPL, PI4K2A, PI4K2B, PI4KA, PI4KB, PIAS1, PIAS2,
PIAS3, PIAS4, PICALM, PIDD1, PIERCE1, PIERCE2, PIGB, PIGBOS1, PIGC, PIGG, PIGH, PIGK, PIGL, PIGM, PIGQ, PIGU, PIGW, PIH1D1, PIH1D2, PIK3AP1, PIK3C2A, PIK3C2B, PIK3R1, PIK3R4, PIK3R5,
PIM1, PIM3, PIMREG, PINLYP, PINX1, PIP4K2C, PIP4P2, PIP5K1A, PIP5K1B, PIPOX, PITPNC1, PITPNM1, PITPNM3, PITRM1, PITX1, PKD1L2, PKIA, PKIB, PKM, PKN2, PKN3, PKNOX1, PKNOX2, PKP2, PLA2G12B,
PLA2G15, PLA2G4A, PLA2G6, PLAAT3, PLAC8, PLAGL1, PLAU, PLAUR, PLBD2, PLCB1, PLCB4, PLCD1, PLCD3, PLCG1, PLCG2, PLCL1, PLCXD1, PLCXD2, PLD1, PLD3, PLD5, PLEKHA1, PLEKHA5, PLEKHA6, PLEKHB1,
PLEKHF1, PLEKHG1, PLEKHG2, PLEKHG3, PLEKHG5, PLEKHG7, PLEKHH3, PLEKHM1, PLGRKT, PLIN3, PLIN5, PLK1, PLK3, PLK4, PLOD2, PLPP3, PLPP4, PLPP5, PLSCR1, PLSCR2, PLXDC1, PLXDC2, PLXNA2, PMAIP1, PMEL,
PMM1, PMPCB, PMS1, PMVK, PNISR, PNKP, PNMA6F, PNO1, PNP, PNPLA4, PNPLA8, PNPO, PNRC2, POC1A, POC1B, POC1B-GALNT4, POFUT3, POFUT4, POGK, POGLUT1, POGZ, POLA2, POLD2, POLD3, POLD4,
POLDIP2, POLDIP3, POLE, POLG, POLG2, POLI, POLL, POLM, POLR1B, POLR1H, POLR2A, POLR2L, POLR3A, POLR3B, POLR3F, POM121L2, POMGNT2, POMT2, POP5, POPDC3, POT1, POU2AF1, POU2F1, POU3F2, POU3F4,
POU4F1, POU6F1, POU6F2, PPA1, PPARD, PPARG, PPARGC1A, PPAT, PPCS, PPEF1, PPFIA3, PPFIBP1, PPFIBP2, PPHLN1, PPIE, PPIH, PPIL3, PPIL6, PPIP5K2, PPM1A, PPM1H, PPM1J, PPM1K, PPM1N, PPME1,
PPOX, PPP1CA, PPP1CC, PPP1R10, PPP1R11, PPP1R12B, PPP1R12C, PPP1R15A, PPP1R15B, PPP1R16A, PPP1R1B, PPP1R1C, PPP1R35, PPP1R37, PPP1R3B, PPP1R3C, PPP1R3G, PPP1R42, PPP1R7, PPP1R8, PPP1R9A, PPP2CA, PPP2R1B, PPP2R2A, PPP2R2D,
PPP2R3B, PPP2R3C, PPP2R5A, PPP2R5B, PPP2R5C, PPP2R5E, PPP3CA, PPP3CB, PPP4R3A, PPP4R3B, PPP4R4, PPP5D1P, PPP6C, PPP6R1, PPP6R3, PPRC1, PPT1, PPT2, PPTC7, PPWD1, PRAG1, PRCC, PRDM10, PRDM15, PRDM2,
PRDM4, PRDM6, PRDX1, PRDX5, PRDX6, PREB, PRELID3A, PRELP, PREP, PREPL, PREX2, PRG4, PRICKLE2, PRICKLE4, PRIM1, PRIMA1, PRKAA1, PRKAB1, PRKAB2, PRKACA, PRKAG2, PRKAR2A, PRKCB, PRKCG, PRKCQ,
PRKCSH, PRKG1, PRKN, PRKRIP1, PRLHR, PRMT1, PRMT2, PRMT2IP, PRMT3, PRMT5, PRMT7, PRMT9, PROCA1, PRODH2, PROK2, PROM1, PRORP, PROSER1, PROSER2, PROSER3, PROX1, PRPF18, PRPF19, PRPF3, PRPF31,
PRPF38A, PRPF38B, PRPF4, PRPF40A, PRPF40B, PRPF8, PRPH, PRPS1, PRPSAP1, PRPSAP2, PRR11, PRR13, PRR15, PRR16, PRR36, PRR5, PRR5L, PRRC2A, PRRC2B, PRRC2C, PRRT1, PRRT1B, PRSS16, PRSS2, PRSS23,
PRSS27, PRTG, PRUNE1, PRUNE2, PRXL2A, PRXL2C, PSAP, PSAT1, PSCA, PSEN2, PSENEN, PSIP1, PSMA1, PSMA3, PSMA5, PSMA7, PSMB1, PSMB4, PSMB7, PSMB9, PSMC2, PSMC3, PSMC3IP, PSMC5, PSMD1,
PSMD11, PSMD13, PSMD14, PSMD3, PSMD4, PSMD8, PSMD9, PSME2, PSME3IP1, PSMF1, PSMG2, PSMG4, PSPC1, PSRC1, PSTK, PSTPIP2, PTBP1, PTBP2, PTCH1, PTCH2, PTDSS1, PTDSS2, PTEN, PTGDR2, PTGES2,
PTGES3, PTGS2, PTH1R, PTH2R, PTK2, PTMA, PTMS, PTOV1, PTP4A2, PTPA, PTPN11, PTPN12, PTPN13, PTPN2, PTPN23, PTPN4, PTPRA, PTPRD, PTPRF, PTPRG, PTPRJ, PTPRK, PTPRO, PTPRQ, PTPRZ1,
PTRH2, PTRHD1, PTS, PTX3, PUM1, PURB, PUS1, PUS3, PUS7L, PUSL1, PWP1, PWWP2A, PXDC1, PXMP2, PXN, PXYLP1, PYCR2, PYCR3, PYGM, PYROXD1, QPCT, QPCTL, QPRT, QRICH2, QRSL1,
QSER1, QSOX1, QTRT2, R3HCC1L, R3HDM2, R3HDM4, RAB10, RAB11A, RAB11B, RAB11FIP1, RAB11FIP4, RAB13, RAB18, RAB1B, RAB21, RAB25, RAB27A, RAB27B, RAB29, RAB2A, RAB2B, RAB30, RAB32, RAB33B, RAB34,
RAB35, RAB37, RAB38, RAB3B, RAB3C, RAB3GAP1, RAB3GAP2, RAB3IP, RAB43, RAB4A, RAB4B, RAB5B, RAB6A, RAB6C, RAB7A, RABAC1, RABGAP1L, RABGGTB, RABIF, RABL3, RAC1, RAD23A, RAD23B, RAD51, RAD51AP1,
RAD51AP2, RAD52, RAD54B, RAD54L, RAD9A, RADIL, RAF1, RAG1, RAG2, RAI14, RALB, RALBP1, RALGPS2, RALY, RAMAC, RAN, RANBP1, RANBP10, RANBP17, RANBP2, RANBP3, RANBP3L, RANBP9, RANGRF, RAP1GAP,
RAP1GAP2, RAP2B, RAPGEF2, RAPGEF5, RAPGEF6, RARA, RARB, RARG, RARS2, RASA2, RASAL3, RASGEF1B, RASGEF1C, RASGRP3, RASIP1, RASL11A, RASL11B, RASSF1, RASSF10, RASSF4, RASSF5, RASSF6, RASSF8, RAVER1, RAX2,
RB1, RBBP4, RBBP5, RBBP6, RBBP7, RBFOX1, RBFOX2, RBKS, RBL2, RBM10, RBM14, RBM15, RBM17, RBM19, RBM20, RBM25, RBM26, RBM27, RBM33, RBM39, RBM4, RBM42, RBM43, RBM47, RBM48,
RBM4B, RBM5, RBM8A, RBMS1, RBMS2, RBMS3, RBMXL1, RBP3, RBP5, RBPJ, RBPMS, RBPMS2, RBSN, RC3H1, RC3H2, RCAN1, RCAN3, RCC1, RCC2, RCE1, RCL1, RCN1, RCOR1, RCOR3, RDH10,
RDH11, RDH13, RDH14, RDM1, RDX, REC8, RECQL, REEP1, REEP5, REEP6, REG4, RELA, RELL1, RELT, REM2, REPS1, RER1, RERE, RERGL, RESF1, REST, RETNLB, RETREG2, RETREG3, REV3L,
REXO1, REXO2, REXO4, RFC3, RFK, RFPL2, RFT1, RFTN1, RFX2, RFX3, RFX5, RFX6, RFXANK, RGMA, RGMB, RGP1, RGS12, RGS2, RGS20, RGS4, RGS5, RGS6, RGS7, RGS9, RHBDD1,
RHBDD2, RHBDD3, RHCE, RHEBL1, RHEX, RHOBTB3, RHOC, RHOD, RHOF, RHOG, RHOH, RHOT1, RIBC2, RIC1, RIC3, RIC8A, RIC8B, RIF1, RIGI, RILP, RILPL1, RIMBP2, RIMKLB, RIMOC1, RIMS2,
RIN1, RINT1, RIOK2, RIOK3, RIOX1, RIPK1, RIPK2, RIPK4, RIPOR1, RIT1, RITA1, RLF, RLIM, RMDN1, RMI1, RMND1, RMND5A, RMP64, RNASE4, RND1, RND2, RNF11, RNF111, RNF114, RNF121,
RNF123, RNF128, RNF138, RNF14, RNF141, RNF145, RNF149, RNF166, RNF167, RNF169, RNF180, RNF181, RNF186, RNF187, RNF19A, RNF19B, RNF2, RNF20, RNF207, RNF215, RNF220, RNF24, RNF26, RNF31, RNF34,
RNF38, RNF4, RNF41, RNF44, RNF6, RNFT2, RNH1, RNPS1, RO60, ROBO2, ROCK2, ROM1, ROPN1L, ROR1, RORB, RORC, RPA2, RPA3, RPAIN, RPF1, RPF2, RPGRIP1L, RPH3A, RPH3AL, RPL11,
RPL13A, RPL18, RPL18A, RPL21, RPL22, RPL22L1, RPL23A, RPL26, RPL27, RPL27A, RPL28, RPL29, RPL3, RPL32, RPL35, RPL35A, RPL36, RPL37, RPL39L, RPL41, RPL5, RPL6, RPL7, RPL9, RPLP0,
RPLP1, RPN1, RPP14, RPP30, RPP38, RPP40, RPRD1A, RPRD1B, RPRM, RPS11, RPS12, RPS13, RPS14, RPS15, RPS18, RPS19BP1, RPS20, RPS24, RPS25, RPS26, RPS27, RPS27L, RPS28, RPS29, RPS3,
RPS6, RPS6KA2, RPS6KA3, RPS6KB1, RPS6KB2, RPS6KL1, RPS7, RPS8, RPTOR, RPUSD1, RPUSD2, RPUSD3, RPUSD4, RRAGA, RRAGC, RRAS, RRAS2, RREB1, RRM1, RRM2B, RRP15, RRP8, RRS1, RSAD1, RSBN1,
RSBN1L, RSF1, RSPH1, RSPH14, RSPH3, RSPO2, RSPRY1, RSRC1, RSRC2, RSRP1, RSU1, RTCA, RTKN, RTKN2, RTL10, RTL6, RTL8B, RTL9, RTN2, RTN3, RTN4, RTN4IP1, RTRAF, RTTN, RUBCNL,
RUNDC3A, RUNDC3B, RUNX1, RUNX1T1, RUSC2, RUVBL1, RWDD1, RWDD3, RXFP4, RXRA, RXRG, RYBP, RYR2, S100A1, S100A11, S100A13, S100A16, S100A2, S100A8, S100PBP, S100Z, S1PR1, S1PR3, S1PR5, SAAL1,
SAC3D1, SACK1G, SACM1L, SACS, SAE1, SAG, SALL1, SALL2, SALL3, SALL4, SAMD11, SAMD12, SAMD14, SAMD3, SAMD5, SAMD9L, SAMTOR, SANBR, SAP130, SAP18, SAP30, SAP30L, SAPCD2, SAR1A, SAR1B,
SARAF, SARM1, SARNP, SARS2, SART1, SART3, SASH1, SASS6, SATB1, SATB2, SAV1, SAXO1, SAXO2, SAXO4, SBDS, SBNO1, SBNO2, SC5D, SCAF1, SCAF8, SCAMP1, SCAMP3, SCAMP4, SCAPER, SCARA3,
SCARB1, SCD, SCD5, SCFD2, SCGB1D2, SCGB2A1, SCGB2A2, SCGN, SCLT1, SCMH1, SCML4, SCN3B, SCN4A, SCN7A, SCN8A, SCN9A, SCNM1, SCNN1A, SCNN1G, SCO2, SCOC, SCP2, SCRIB, SCRN3, SCTR,
SCUBE1, SCUBE2, SCYL2, SCYL3, SDAD1, SDC2, SDCBP2, SDCCAG8, SDF4, SDHB, SDHC, SDHD, SDK1, SDR39U1, SDSL, SEC11C, SEC14L1, SEC16B, SEC22A, SEC22B, SEC23A, SEC23B, SEC23IP, SEC24B, SEC24C,
SEC24D, SEC31A, SEC31B, SECISBP2, SECISBP2L, SEH1L, SEL1L, SELE, SELENOF, SELENOH, SELENOI, SELENON, SELENOO, SELENOT, SELENOV, SELENOW, SEMA3A, SEMA3C, SEMA3D, SEMA3E, SEMA3F, SEMA3G, SEMA4A, SEMA4B, SEMA4C,
SEMA4D, SEMA6A, SEMA6C, SEMA6D, SENP1, SENP3, SENP6, SEPTIN1, SEPTIN10, SEPTIN11, SEPTIN2, SEPTIN4, SEPTIN9, SERAC1, SERBP1, SERF2, SERGEF, SERINC5, SERP1, SERP2, SERPINA11, SERPINB6, SERPINB8, SERPINF1, SERPINF2,
SERPING1, SERPINH1, SERPINI1, SERPINI2, SERTAD1, SERTAD2, SERTAD3, SERTAD4, SESN1, SESN2, SESN3, SESTD1, SET, SETBP1, SETD1A, SETD1B, SETD2, SETD3, SETD5, SETDB1, SETDB2, SEZ6L2, SF1, SF3A3, SF3B2,
SF3B4, SF3B5, SF3B6, SFMBT1, SFPQ, SFR1, SFRP2, SFSWAP, SFT2D2, SFTA3, SFTPA1, SFXN2, SFXN3, SFXN4, SGCZ, SGIP1, SGK1, SGK3, SGMS2, SGO2, SGPP2, SGSM3, SGTA, SH2B1, SH2B2,
SH2B3, SH2D3C, SH2D5, SH2D7, SH3BGR, SH3BP4, SH3BP5, SH3BP5L, SH3D19, SH3GL1, SH3GL3, SH3GLB1, SH3PXD2A, SH3RF1, SH3RF2, SH3TC1, SHANK2, SHARPIN, SHB, SHC1, SHC4, SHCBP1, SHF, SHFL, SHH,
SHISA2, SHISA6, SHISAL2A, SHKBP1, SHOC2, SHPRH, SHQ1, SHROOM3, SIAH1, SIAH3, SIDT2, SIK3, SIKE1, SIL1, SIM1, SIN3A, SIN3B, SINHCAF, SIPA1L2, SIRAL2, SIRT1, SIRT2, SIRT4, SIX1, SIX2,
SIX5, SKA2, SKA3, SKAP1, SKIC2, SKIC3, SKIC8, SKIDA1, SKP2, SLA, SLAIN1, SLAMF8, SLBP, SLC12A8, SLC15A3, SLC16A13, SLC16A7, SLC16A8, SLC17A1, SLC18A1, SLC18A2, SLC18B1, SLC19A2, SLC1A5, SLC20A2,
SLC22A14, SLC22A31, SLC22A4, SLC22A5, SLC24A1, SLC25A11, SLC25A14, SLC25A16, SLC25A17, SLC25A18, SLC25A23, SLC25A24, SLC25A25, SLC25A28, SLC25A30, SLC25A33, SLC25A35, SLC25A36, SLC25A37, SLC25A4, SLC25A40, SLC25A44, SLC25A45, SLC25A48, SLC25A51,
SLC26A6, SLC27A2, SLC27A3, SLC29A1, SLC2A1, SLC2A11, SLC2A13, SLC2A2, SLC2A4RG, SLC30A1, SLC30A10, SLC30A5, SLC30A7, SLC30A9, SLC31A1, SLC33A1, SLC34A2, SLC35A1, SLC35A3, SLC35A4, SLC35A5, SLC35B1, SLC35B2, SLC35B3, SLC35B4,
SLC35C1, SLC35D1, SLC35E1, SLC35E2A, SLC35E3, SLC35F1, SLC35F2, SLC35F3, SLC35G5, SLC37A2, SLC37A3, SLC38A10, SLC38A2, SLC38A9, SLC39A11, SLC39A14, SLC39A3, SLC39A6, SLC3A2, SLC40A1, SLC41A1, SLC41A2, SLC43A2, SLC44A5, SLC45A3,
SLC45A4, SLC46A1, SLC46A3, SLC48A1, SLC4A1AP, SLC4A2, SLC4A8, SLC50A1, SLC5A2, SLC5A8, SLC60A2, SLC61A1, SLC66A3, SLC67A1, SLC67A1-AS, SLC68A1, SLC6A12, SLC6A15, SLC6A17, SLC6A20, SLC6A9, SLC71A1, SLC71A2, SLC71A3P, SLC7A1,
SLC7A11, SLC7A5, SLC7A6, SLC7A6OS, SLC7A7, SLC8A2, SLC9D1, SLCO2A1, SLCO2B1, SLCO3A1, SLCO5A1, SLF1, SLF2, SLFN13, SLFN5, SLIT1, SLIT2, SLITRK2, SLU7, SLX4IP, SLX9, SMAD2, SMAD4, SMAD5, SMAD6,
SMAD7, SMARCA2, SMARCA4, SMARCA5, SMARCAL1, SMARCC2, SMARCD2, SMARCD3, SMC1B, SMC3, SMC4, SMC6, SMCHD1, SMG1, SMG5, SMG6, SMG7, SMG8, SMG9, SMIM10L1, SMIM12, SMIM14, SMIM15, SMIM19, SMIM20,
SMIM26, SMIM29, SMIM30, SMIM32, SMIM7, SMLR1, SMNDC1, SMPD1, SMPD2, SMPD4, SMPDL3B, SMTN, SMU1, SMUG1, SMYD4, SMYD5, SNAI2, SNAI3, SNAP23, SNAP25, SNAP29, SNAP47, SNAP91, SNAPC2, SNAPC5,
SNCB, SNCG, SND1, SNF8, SNIP1, SNRK, SNRNP27, SNRNP40, SNRNP70, SNRPA1, SNRPB, SNRPB2, SNRPC, SNRPD1, SNRPD2, SNRPD3, SNRPE, SNRPG, SNTB2, SNUPN, SNX11, SNX12, SNX13, SNX15, SNX17,
SNX19, SNX21, SNX22, SNX25, SNX27, SNX30, SNX33, SNX6, SNX7, SNX8, SNX9, SOAT1, SOAT2, SOBP, SOD1, SOD2, SOHLH2, SORBS1, SORBS2, SORCS1, SORCS2, SORT1, SOS1, SOS2, SOWAHB,
SOWAHC, SOX13, SOX2, SOX5, SOX6, SOX7, SOX8, SP1, SP2, SP3, SP4, SP9, SPA17, SPACA6, SPACA9, SPAG1, SPAG4, SPAG5, SPAG7, SPAG9, SPAM1, SPART, SPAST, SPATA13, SPATA17,
SPATA2, SPATS1, SPATS2L, SPCS2, SPDL1, SPECC1, SPECC1L, SPG21, SPG7, SPHK2, SPHKAP, SPICE1, SPINK1, SPINK2, SPINK5, SPIRE1, SPMIP2, SPMIP4, SPMIP5, SPOCD1, SPOPL, SPOUT1, SPPL2A, SPPL3, SPRED1,
SPRED2, SPRED3, SPRING, SPRR3, SPRY1, SPRY2, SPRYD3, SPRYD4, SPRYD7, SPSB2, SPSB3, SPSB4, SPTBN1, SPTLC1, SPTSSA, SPTSSB, SPTY2D1, SPX, SQLE, SRBD1, SRC, SRCIN1, SRD5A3, SREBF1, SREBF2,
SRF, SRFBP1, SRGAP1, SRGAP3, SRI, SRM, SRP19, SRP68, SRP9, SRPRA, SRRM2, SRRM5, SRSF1, SRSF10, SRSF11, SRSF2, SRSF3, SRSF4, SRSF5, SRSF8, SRSF9, SS18, SS18L1, SSB, SSBP1,
SSBP2, SSBP3, SSNA1, SSPN, SSR1, SSR2, SSR3, SSTR1, SSTR5, SSU72, SSX2IP, ST13, ST18, ST3GAL1, ST3GAL3, ST3GAL4, ST3GAL5, ST3GAL6, ST6GAL2, ST6GALNAC2, ST6GALNAC5, ST7, ST7L, ST8SIA1, ST8SIA2,
ST8SIA5, STAB2, STAM, STAM2, STAMBP, STAP2, STAR, STARD10, STARD13, STARD3, STAT1, STAT2, STAT3, STC2, STIL, STIM1, STIM2, STK10, STK11IP, STK17A, STK24, STK25, STK31, STK32A, STK32C,
STK33, STK35, STK38L, STK40, STMN1, STMP1, STOM, STOML1, STOML2, STON1, STON2, STPG1, STPG2, STRA6, STRADA, STRAP, STRBP, STRIP1, STRN3, STT3A, STUM, STX16, STX16-NPEPL1, STX18, STX19,
STX1B, STX2, STX4, STX5, STX6, STX7, STXBP2, STXBP3, STXBP5, STYK1, STYX, SUB1, SUCLA2, SUCLG1, SUDS3, SUFU, SUGCT, SUGT1, SULF1, SULF2, SULT1A1, SULT2B1, SUMF2, SUMO1, SUMO3,
SUN1, SUN2, SUN3, SUOX, SUPT16H, SUPT20H, SUPT3H, SUPT4H1, SUPT5H, SUPT7L, SUPV3L1, SUSD1, SUSD4, SUSD6, SUV39H1, SUV39H2, SUZ12, SV2B, SV2C, SVBP, SVIP, SWT1, SYBU, SYCE2, SYCE3,
SYDE2, SYF2, SYMPK, SYNC, SYNCRIP, SYNE1, SYNGAP1, SYNGR2, SYNJ2, SYNJ2BP, SYNJ2BP-COX16, SYNRG, SYT1, SYT11, SYT14, SYT17, SYT2, SYT7, SYT8, SYTL1, SYTL2, SYVN1, SZRD1, SZT2, TAAR6,
TAB1, TAC1, TAC3, TACC2, TACO1, TADA1, TADA2B, TADA3, TAF1, TAF10, TAF11, TAF12, TAF13, TAF1B, TAF1C, TAF1D, TAF3, TAF5, TAF5L, TAF6L, TAFA2, TAGLN3, TAL1, TAMM41, TANK,
TAOK1, TAOK3, TAPBPL, TARBP2, TARS2, TARS3, TAS2R42, TAS2R7, TASOR2, TATDN3, TAX1BP3, TBC1D1, TBC1D10A, TBC1D10B, TBC1D12, TBC1D14, TBC1D15, TBC1D16, TBC1D17, TBC1D19, TBC1D22A, TBC1D2B, TBC1D30, TBC1D31, TBC1D5,
TBC1D7, TBC1D8, TBC1D8B, TBC1D9, TBCA, TBCC, TBCCD1, TBCE, TBCEL, TBCK, TBL1X, TBL1XR1, TBL2, TBL3, TBP, TBPL1, TBX15, TBX18, TBX20, TBX3, TBX6, TBXAS1, TCAF1, TCEA1, TCEA3,
TCEAL8, TCEANC, TCEANC2, TCERG1, TCF12, TCF19, TCF24, TCF25, TCF3, TCF4, TCF7L2, TCHP, TCP1, TCP11L2, TCTN1, TCTN2, TCTN3, TDG, TDP2, TDRD3, TDRD7, TDRKH, TEAD1, TECPR1, TECR,
TECTA, TEDC1, TEDC2, TEF, TEFM, TEKT5, TELO2, TENM2, TENM3, TENM4, TENT4A, TENT5A, TENT5B, TEP1, TEPSIN, TERF2, TES, TESC, TESK1, TESK2, TET2, TET3, TEX10, TEX15, TEX2,
TEX38, TEX50, TEX55, TFAM, TFAP2A, TFAP4, TFB2M, TFCP2L1, TFE3, TFF2, TFF3, TFG, TFPI2, TFPT, TFRC, TGFB2, TGFBI, TGFBR3, TGIF1, TGIF2, TGIF2-RAB5IF, TGOLN2, TGS1, THADA, THAP1,
THAP10, THAP12, THAP2, THAP4, THAP5, THAP8, THBS3, THEM4, THNSL1, THOC5, THRAP3, THSD4, THSD7A, THUMPD1, THUMPD2, THYN1, TIAL1, TICAM2, TIGD2, TIGD4, TIGD5, TIGD6, TIGIT, TIMELESS, TIMM10,
TIMM10B, TIMM17A, TIMM29, TIMM44, TIMM8B, TIMM9, TIMP1, TINF2, TIPARP, TIPRL, TJAP1, TJP2, TJP3, TK1, TK2, TLCD2, TLCD3A, TLCD4, TLCD4-RWDD3, TLCD5, TLE1, TLE3, TLE4, TLE5, TLE6,
TLL2, TLR5, TLX1, TLX2, TM2D1, TM2D3, TM4SF20, TM4SF4, TM7SF3, TM9SF3, TM9SF4, TMA16, TMA7, TMBIM1, TMBIM4, TMBIM6, TMC5, TMCC2, TMCC3, TMCO1, TMCO2, TMCO4, TMCO6, TMED10, TMED2,
TMED4, TMED5, TMED7, TMEM102, TMEM106A, TMEM109, TMEM115, TMEM116, TMEM117, TMEM120B, TMEM123, TMEM125, TMEM126A, TMEM126B, TMEM127, TMEM132A, TMEM132B, TMEM132D, TMEM134, TMEM135, TMEM138, TMEM141, TMEM145, TMEM151A, TMEM160,
TMEM167B, TMEM168, TMEM17, TMEM176A, TMEM176B, TMEM177, TMEM178B, TMEM179B, TMEM181, TMEM184A, TMEM184C, TMEM187, TMEM198, TMEM200A, TMEM200B, TMEM200C, TMEM208, TMEM214, TMEM218, TMEM219, TMEM222, TMEM230, TMEM232, TMEM237, TMEM242,
TMEM245, TMEM25, TMEM250, TMEM253, TMEM254, TMEM256, TMEM256-PLSCR3, TMEM259, TMEM266, TMEM267, TMEM272, TMEM33, TMEM38B, TMEM39A, TMEM39B, TMEM41A, TMEM41B, TMEM43, TMEM44, TMEM50A, TMEM50B, TMEM51, TMEM53, TMEM59, TMEM62,
TMEM63C, TMEM67, TMEM68, TMEM69, TMEM70, TMEM72, TMEM74, TMEM74B, TMEM79, TMEM80, TMEM87B, TMEM88, TMEM8B, TMEM9, TMEM91, TMEM97, TMF1, TMOD2, TMOD4, TMPO, TMPRSS2, TMPRSS3, TMSB10, TMT1A, TMT1B,
TMTC1, TMTC3, TMTC4, TMUB1, TMUB2, TMX2, TMX4, TNFAIP1, TNFAIP3, TNFAIP8, TNFRSF18, TNFRSF19, TNFRSF1A, TNFRSF9, TNFSF15, TNIP1, TNIP2, TNKS2, TNNC2, TNNI3K, TNR, TNRC18, TNRC6B, TNRC6C, TNS1,
TNS3, TOB1, TOB2, TOE1, TOGARAM1, TOLLIP, TOM1, TOM1L2, TOMM20, TOMM20L, TOMM22, TOMM40, TOMM40L, TOP1MT, TOP2A, TOP2B, TOP3B, TOPBP1, TOR1AIP1, TOR3A, TOX, TOX2, TOX4, TP53BP1, TP53BP2,
TP53INP1, TP53INP2, TP53RK, TP63, TPBG, TPCN1, TPD52, TPD52L1, TPGS1, TPH2, TPM4, TPP1, TPR, TPRA1, TPRN, TPRX1, TPST1, TPST2, TPT1, TRABD2B, TRAC, TRAF2, TRAF3IP2, TRAF4, TRAF5,
TRAF6, TRAF7, TRAFD1, TRAJ13, TRAJ14, TRAJ20, TRAJ21, TRAJ25, TRAJ26, TRAJ27, TRAJ50, TRAK2, TRAM2, TRAPPC1, TRAPPC14, TRAPPC2, TRAPPC2B, TRAPPC3, TRAPPC4, TRAPPC5, TRAPPC6B, TRAPPC9, TRAV36DV7, TRBV20-1, TRBV20OR9-2,
TRBV30, TRBV7-7, TRDMT1, TRDN, TREML1, TRERF1, TRHR, TRIAP1, TRIB1, TRIB2, TRIB3, TRIM11, TRIM14, TRIM15, TRIM2, TRIM21, TRIM23, TRIM24, TRIM26, TRIM27, TRIM3, TRIM33, TRIM36, TRIM39, TRIM44,
TRIM46, TRIM56, TRIM62, TRIM66, TRIM68, TRIM69, TRIM8, TRIM9, TRIO, TRIOBP, TRIP10, TRIP11, TRIP12, TRIP4, TRIP6, TRIQK, TRIR, TRMT1, TRMT10A, TRMT10C, TRMT112, TRMT13, TRMT1L, TRMT2A, TRMT61B,
TRMT9B, TRMU, TRNAU1AP, TRNP1, TRNT1, TRPC4, TRPM7, TRPS1, TRRAP, TRUB1, TRUB2, TSACC, TSC1, TSC22D1, TSEN15, TSEN34, TSEN54, TSFM, TSG101, TSGA10, TSHR, TSHZ1, TSHZ2, TSHZ3, TSKU,
TSLIG1, TSLIG3B, TSLIG3C, TSN, TSNARE1, TSNAX, TSNAX-DISC1, TSNAXIP1, TSPAN12, TSPAN15, TSPAN17, TSPAN18, TSPAN19, TSPAN2, TSPAN3, TSPAN33, TSPAN4, TSPAN5, TSPAN8, TSPO, TSPYL4, TSSC4, TSTD2, TTC12, TTC13,
TTC17, TTC21A, TTC23, TTC24, TTC28, TTC3, TTC31, TTC39A, TTC39C, TTC4, TTC5, TTC6, TTC7A, TTC9C, TTF2, TTI1, TTI2, TTK, TTLL5, TTLL6, TTYH3, TUBA1A, TUBA1B, TUBA1C, TUBA4A,
TUBB, TUBB4B, TUBD1, TUBG1, TUBG2, TUBGCP3, TUBGCP6, TUFM, TUFT1, TULP4, TUSC2, TUT1, TUT7, TVP23B, TWF1, TWF2, TWSG1, TXK, TXLNA, TXNDC16, TXNDC5, TXNDC9, TXNIP, TXNL4B, TXNRD1,
TXNRD2, TYRO3, TYSND1, TYW1, TYW1B, TYW3, TYW5, U2AF1L4, U2SURP, UACA, UBA1, UBA5, UBA52, UBA6, UBAC2, UBALD1, UBAP1, UBAP2, UBASH3B, UBB, UBC, UBE2A, UBE2B, UBE2D2, UBE2D3,
UBE2D4, UBE2E3, UBE2F, UBE2F-SCLY, UBE2H, UBE2I, UBE2L6, UBE2Q1, UBE2R2, UBE2T, UBE2V2, UBE2W, UBE3A, UBE3B, UBE3C, UBE4B, UBFD1, UBL3, UBL4A, UBN1, UBN2, UBOX5, UBQLN1, UBQLN2, UBQLN4,
UBR7, UBTD1, UBTD2, UBTF, UBXN1, UBXN11, UBXN4, UCHL3, UCHL5, UCK1, UCKL1, UCP3, UEVLD, UFD1, UFM1, UGGT1, UGGT2, UGP2, UGT1A6, UGT2A3, UGT2B11, UGT2B28, UGT2B7, UGT3A1, UIMC1,
ULBP1, ULBP3, ULK2, UMAD1, UNC13A, UNC13B, UNC13C, UNC50, UNC5A, UNC5B, UNC5CL, UNC5D, UNC93A, UNCX, UNKL, UPF1, UPF2, UPF3B, UPP1, UPP2, UQCC4, UQCC5, UQCC6, UQCR11, UQCRC1,
UQCRH, URB2, URGCP, URM1, UROD, UROS, USB1, USE1, USF1, USF2, USH2A, USO1, USP1, USP12, USP15, USP2, USP22, USP24, USP25, USP28, USP3, USP30, USP35, USP36, USP38,
USP39, USP40, USP42, USP43, USP44, USP48, USP49, USP5, USP51, USP54, USP6NL, USP7, USP8, USP9X, USPL1, UTP14A, UTP15, UTP20, UTP23, UTP25, UTP3, UTP4, UTP6, UTRN, UTS2B,
UVRAG, UVSSA, VAC14, VAMP1, VAMP2, VAMP4, VAMP8, VANGL1, VAPA, VAPB, VARS2, VAT1, VCAN, VCL, VCP, VCPKMT, VDAC2, VEPH1, VEZT, VGLL4, VIL1, VILL, VIPAS39, VIPR1, VIRMA,
VLDLR, VMA12, VMA21, VMA22, VMP1, VPS11, VPS13A, VPS13D, VPS25, VPS26B, VPS26C, VPS28, VPS29, VPS33A, VPS33B, VPS35L, VPS36, VPS37A, VPS37B, VPS37C, VPS39, VPS45, VPS4A, VPS51, VPS52,
VPS53, VPS72, VPS9D1, VRK3, VSIG10, VSNL1, VSTM2A, VTA1, VTI1A, VTN, VWA2, VWA5A, VWA5B1, VWA8, VXN, WAPL, WARS2, WASF1, WASF2, WASF3, WASHC3, WASL, WBP11, WBP1L, WBP4,
WDFY2, WDPCP, WDR11, WDR20, WDR24, WDR26, WDR3, WDR31, WDR36, WDR4, WDR43, WDR45B, WDR59, WDR5B, WDR6, WDR62, WDR70, WDR72, WDR73, WDR74, WDR75, WDR77, WDR86, WDR89, WDR90,
WDR91, WDTC1, WEE1, WFDC2, WFDC3, WFIKKN1, WFIKKN2, WHAMM, WHR1, WHRN, WIF1, WIPF2, WIZ, WLS, WNK1, WNK4, WNT4, WNT7A, WRNIP1, WSCD1, WSCD2, WTAP, WWC1, WWC2, WWOX,
WWP1, WWP2, WWTR1, XAB2, XBP1, XDH, XIAP, XKR7, XKR8, XKR9, XPC, XPNPEP1, XPNPEP3, XPO1, XPOT, XPR1, XRCC1, XRCC3, XRCC6, XRRA1, XTBD1, XXYLT1, YAE1, YAF2, YAP1,
YARS1, YARS2, YBEY, YBX1, YBX2, YBX3, YEATS4, YES1, YIF1A, YIF1B, YIPF1, YIPF2, YIPF4, YIPF6, YJU2, YJU2B, YME1L1, YOD1, YPEL2, YPEL4, YPEL5, YTHDC1, YWHAG, YWHAH, YY1AP1,
ZBBX, ZBED11, ZBED4, ZBED5, ZBED6, ZBTB11, ZBTB14, ZBTB16, ZBTB17, ZBTB18, ZBTB20, ZBTB21, ZBTB25, ZBTB3, ZBTB33, ZBTB35, ZBTB37, ZBTB38, ZBTB4, ZBTB40, ZBTB41, ZBTB42, ZBTB44, ZBTB45, ZBTB48,
ZBTB5, ZBTB7B, ZBTB7C, ZBTB8A, ZBTB8B, ZBTB9, ZC3H10, ZC3H11A, ZC3H11D, ZC3H12C, ZC3H13, ZC3H15, ZC3H4, ZC3H6, ZC3H7A, ZC3HC1, ZCCHC17, ZCCHC2, ZCCHC24, ZCCHC4, ZCCHC7, ZCCHC8, ZCRB1, ZCWPW2, ZDBF2,
ZDHHC16, ZDHHC20, ZDHHC22, ZDHHC23, ZDHHC5, ZDHHC6, ZEB2, ZER1, ZFAND1, ZFAND4, ZFAND6, ZFC3H1, ZFHX2, ZFHX3, ZFHX4, ZFP1, ZFP36L1, ZFP36L2, ZFP41, ZFP62, ZFP64, ZFP69, ZFP69B, ZFP91, ZFP91-CNTF,
ZFPL1, ZFPM2, ZFX, ZFYVE21, ZFYVE26, ZFYVE9, ZGPAT, ZGRF1, ZHX1, ZHX1-C8orf76, ZHX3, ZIC1, ZIC3, ZKSCAN1, ZKSCAN3, ZKSCAN5, ZMAT3, ZMAT4, ZMIZ1, ZMPSTE24, ZMYM1, ZMYM2, ZMYM4, ZMYM6, ZMYND10,
ZMYND11, ZMYND12, ZMYND19, ZMYND8, ZNF100, ZNF101, ZNF106, ZNF107, ZNF133, ZNF135, ZNF136, ZNF138, ZNF14, ZNF141, ZNF142, ZNF143, ZNF146, ZNF155, ZNF165, ZNF17, ZNF174, ZNF18, ZNF180, ZNF181, ZNF19,
ZNF195, ZNF197, ZNF2, ZNF20, ZNF202, ZNF211, ZNF212, ZNF219, ZNF221, ZNF223, ZNF225, ZNF227, ZNF229, ZNF230, ZNF233, ZNF234, ZNF24, ZNF248, ZNF25, ZNF251, ZNF254, ZNF26, ZNF260, ZNF263, ZNF267,
ZNF268, ZNF273, ZNF274, ZNF276, ZNF277, ZNF280B, ZNF280D, ZNF281, ZNF282, ZNF283, ZNF300, ZNF302, ZNF304, ZNF317, ZNF318, ZNF319, ZNF324B, ZNF326, ZNF331, ZNF33A, ZNF343, ZNF345, ZNF346, ZNF358, ZNF362,
ZNF365, ZNF367, ZNF37A, ZNF382, ZNF383, ZNF384, ZNF385A, ZNF385B, ZNF394, ZNF395, ZNF398, ZNF408, ZNF410, ZNF416, ZNF417, ZNF419, ZNF420, ZNF423, ZNF428, ZNF429, ZNF43, ZNF430, ZNF432, ZNF436, ZNF44,
ZNF440, ZNF442, ZNF446, ZNF461, ZNF467, ZNF473, ZNF474, ZNF48, ZNF486, ZNF487, ZNF488, ZNF490, ZNF500, ZNF501, ZNF503, ZNF506, ZNF510, ZNF514, ZNF516, ZNF518B, ZNF521, ZNF524, ZNF527, ZNF530, ZNF532,
ZNF540, ZNF543, ZNF547, ZNF549, ZNF551, ZNF564, ZNF565, ZNF566, ZNF568, ZNF57, ZNF573, ZNF576, ZNF581, ZNF583, ZNF584, ZNF585A, ZNF585B, ZNF586, ZNF587, ZNF587B, ZNF589, ZNF593, ZNF596, ZNF598, ZNF605,
ZNF608, ZNF609, ZNF613, ZNF614, ZNF618, ZNF619, ZNF623, ZNF624, ZNF625, ZNF625-ZNF20, ZNF626, ZNF630, ZNF641, ZNF644, ZNF646, ZNF652, ZNF654, ZNF66, ZNF664, ZNF667, ZNF668, ZNF669, ZNF670, ZNF670-ZNF695, ZNF672,
ZNF674, ZNF675, ZNF678, ZNF680, ZNF681, ZNF682, ZNF684, ZNF687, ZNF69, ZNF691, ZNF701, ZNF705A, ZNF709, ZNF710, ZNF711, ZNF714, ZNF717, ZNF718, ZNF721, ZNF724, ZNF736, ZNF737, ZNF738, ZNF74, ZNF740,
ZNF746, ZNF749, ZNF76, ZNF765, ZNF768, ZNF770, ZNF772, ZNF776, ZNF783, ZNF784, ZNF785, ZNF786, ZNF788P, ZNF790, ZNF791, ZNF793, ZNF799, ZNF8, ZNF800, ZNF804A, ZNF804B, ZNF808, ZNF821, ZNF823, ZNF827,
ZNF830, ZNF836, ZNF837, ZNF84, ZNF841, ZNF846, ZNF85, ZNF853, ZNF875, ZNF90, ZNF91, ZNF92, ZNF93, ZNG1C, ZNG1E, ZNHIT2, ZNHIT3, ZNHIT6, ZNRD2, ZNRF2, ZNRF3, ZP1, ZRANB2, ZSCAN12, ZSCAN18,
ZSCAN20, ZSCAN23, ZSCAN29, ZSCAN31, ZSCAN32, ZSCAN9, ZSWIM3, ZSWIM6, ZSWIM8, ZSWIM9, ZW10, ZWINT, ZXDC, ZZEF1, ZZZ3
